Organism: Homo sapiens
Source: miEAA, miRBase Seed family mature

microRNAs (1):
hsa-miR-7152-5p

microRNA set: UUCCUGU
